Organism: Homo sapiens
Source: Enrichr library Rummagene transcription factors
Set type: gene sets mined from supplementary tables of open-access papers
Resource: https://rummagene.com/

Genes (37):
ADAMTS18 ANGPT2 APLNR CCKBR CD24 DNAAF4 FAM47E FAM47E-STBD1 FMC1 FMC1-LUC7L2 GCOM1 HBA1 HBA2 HBB HBD IGF2BP3 IMPG2 IRF6 KIAA0408 LGI4 MEST MMP10 MYZAP POLR2M PPAN
PPAN-P2RY11 PPIB PTCD1 SIX1 SLITRK4 SULT1A1 SULT1A2 SULT1A3 SULT1A4 TBXT TICAM2 TRIM34

Gene set: PMC9805873-Supp Data.xlsx-dCas9-SALL1-SDS3 PPIB Indiv-Id SALL1
Study: PMC9805873
